GMP synthase activity
Gallus gallus, Gene Ontology annotations

Catalysis of the reaction: ATP + XMP + NH4+ = AMP + diphosphate + GMP + 2H+.

Identifier: GO:0003921
Parent terms: is a ligase activity, forming carbon-nitrogen bonds; part of GMP synthase (glutamine-hydrolyzing) activity
Aspect: molecular function
Evidence codes: IBA biological aspect of ancestor; IEA electronic annotation

Genes annotated directly (1):
- GMPS (guanine monophosphate synthase): enables, IEA; IBA
